Urva edwardsii: curated Gene Ontology annotations
Source: UniProt-GOA
Evidence codes: ISS sequence or structural similarity

mitochondrial inner membrane (cellular component, GO:0005743)
- MT-CYB (Cytochrome b): located in, ISS
